# NAC103 binding targets

Organism: Arabidopsis thaliana
Source: Plant Cistrome DAP-seq (O'Malley et al. 2016)
Assay: DAP-seq on native, methylated leaf genomic DNA
Peaks: 5463
Target rule: peak summit from 1,000 bp upstream to 200 bp downstream of the gene start

Genes with a peak near their start (1491):
AT2G18330, SYP121, ATL1F, AT4G07380, AT1G14688, AT2G34610, AT1G30757, AT3G07190, MTM1, CIPK13, AT1G05670, AT5G54370, AT1G21990, AT1G20170, AT3G07195, AT1G77480, AT5G10660, AT2G24380, AT2G21640, AT4G00610, AT2G24400, AT1G73950, AT3G59240, AT5G54550, AT5G54240,
PRD3, AT4G35589, AT4G01023, JMJ18, AT4G08280, AT5G41320, AT2G33200, AT1G18486, TS1, RIC5, GNA1, AT4G16095, PAP1, TIM17-1, AT3G47660, AT3G48020, AT1G51840, AT1G77730, CRK13, AT5G20181, AT5G02140, EMB1030, ZKT, DREB19, HEMA3,
AT5G38386, AT3G45965, AT2G29930, AT2G34020, MIOX2, AT5G48710, AT5G46940, MIR842, AT3G28610, EBS3, PSAH2, AT5G44550, AT1G76700, PANC, PARP1, AT2G21220, AT3G23350, MGD1, AT5G64780, AT2G29810, AT4G29030, AT4G19050, AT2G23270, AT3G04200, AT1G78720,
AT2G03010, AT5G40070, AT5G23840, AT3G53402, AT4G35360, AT5G46530, Tic20-IV, AT2G33180, AT3G57540, TPPH, AT2G29820, AT4G24310, CLE10, AT5G61390, AT4G08740, MIR847, AT5G38350, AT1G31550, AT2G29780, AT3G21080, APX3, XT1, AT3G20430, MEF18, AT1G06923,
AT4G25290, GPT, AT2G24255, CYCD4;2, AT4G20100, AT2G35430, AT5G23460, AT4G00520, LAC12, AT3G20200, AT4G37900, AT5G47030, AT3G46870, AT5G66670, AT3G30840, AT1G06148, AT5G38250, AT3G51220, AT1G74410, AT3G59260, AT1G20760, ERF104, LAC5, PMS1, AT3G24216,
EC1.3, AT2G15670, CRR28, AT2G37310, AT3G46260, AT2G28105, AT1G76200, CCB1, KRP6, AT1G62170, NUC-L2, AT1G32470, AT1G48700, AT5G46105, TRM30, chr31, AT2G18860, EXPA2, RBL4, AT1G71940, NAC010, AT2G31035, PARVUS, AT3G56510, CDG1,
AT4G32440, AT3G28570, AT2G34238, IREG1, ACHT3, AT4G30050, ABCG42, AT3G06520, AT1G67856, AT1G43910, AT2G37070, AT1G17160, AT2G29220, AT5G59845, PAE2, FBH3, GA2OX8, DG1, MORF1, AT5G14602, AT3G54060, SDH1-2, XTH19, AT3G45670, AT5G58610,
TIL, AT2G37470, AT2G44580, RALFL24, JAL31, AT4G01130, AT4G32510, CPK26, AT5G23390, RPT5B, AT3G44400, NDB3, AT4G38090, AT5G42850, APEM9, AT3G62850, RAP2.4, AT1G50100, AT2G34355, AT3G63360, AT4G33380, CHX20, AT5G26114, AT1G49832, AT4G09770,
AT3G52155, AT3G01810, TK1a, AT1G72460, AT3G04150, DCAF1, PUP18, ASP2, AT1G30050, CIP4, AT5G46490, sks5, HSP17.4, AT3G03510, AT5G46990, AT4G02760, AT1G65220, AT2G29300, AT2G04410, AT2G21200, MNS2, AT5G56452, CHR34, ABC4, AT4G14390,
AT3G46890, AT4G14225, AT5G20170, BAP2, KUP7, AT3G54130, FLA6, AT3G57770, AT3G43750, ACOS5, AT1G52450, AT5G39370, RLP55, AT1G62320, AT4G32785, AT4G38650, AT1G07460, AT4G09120, AT1G33500, AGO3, AT3G43170, AT4G23360, AT4G13680, AT4G19460, AT4G31170,
AT2G41473, AT4G11770, FLS5, AT5G11325, GA2OX2, AT3G29340, CAO, NAC044, PP2C5, AT1G10586, AT5G60070, DAN1, AT5G03580, AT4G36420, NUDT24, AT1G49830, WRKY56, PUB15, AT4G00780, AT1G58060, AT1G23570, AT3G21338, NF-YB3, AT1G09410, AT4G18100,
AT3G19235, AT3G13760, AT1G49280, AT4G28460, AT2G38250, AT2G05580, AT5G18130, AT5G16090, GSTU14, AT1G11240, HDH, AT2G36940, AT4G37860, emb2731, RPD1, AT3G57960, CYP705A4, PLDDELTA, AT4G02425, AT1G24420, AT1G02550, AT3G15040, AT1G43600, PLC9, AT1G72760,
AT4G25580, RUS3, AT5G49350, AT3G10590, AT1G30755, RLP47, AT3G48390, HOL2, AT2G38150, AT1G76460, CA2, PPR596, AT3G23680, AT5G55780, AT3G02100, AT1G34490, PERK5, AT1G18470, AT5G25320, PFK3, CYP96A11, AT3G58320, MIR156h, AT5G52930, AT2G30942,
CAT9, TSO1, EMB3006, AT1G23270, AT1G06650, MIR158a, CNGC11, AT5G48210, AT5G38490, PBD1, AT3G22810, HSP17.6II, AT4G11580, AT5G28931, CASP5, AT1G09170, AT2G29790, AT5G38570, AT3G17530, MSRA5, AT2G03565, AT4G31620, AT3G52700, AT1G50680, AT1G47390,
AT1G34050, AT1G19485, AT1G06030, TXND9, AT5G38390, AT1G61610, AT1G28020, AT2G47010, AT3G15111, AT5G27945, AT1G53550, MYB59, AT4G38552, DYT1, MAN6, XYLT, BLH11, AT4G37030, AT3G44780, ASHR2, AT4G30310, AT2G18193, AT1G54550, AOX1B, AT4G30650,
AT2G32910, ABCC10, sks16, AT4G11670, AT5G55056, AT1G62160, CRK31, AT1G32190, EB1C, AT5G02220, AT1G33760, AT5G24070, AT1G71780, AT1G33420, CRF5, BSK3, AT3G11825, BAG2, AT3G27880, AT5G17830, AT1G51890, AT5G33399, BIM3, AT5G14610, TRFL8,
AT1G01730, AT5G60080, CPL5, AT3G18620, AT4G26350, AT3G22350, EDA36, LAC7, AT1G70380, AT5G56325, AT4G27435, NAKR3, EMB2423, AT1G69150, CYP76C6, SWI1, IQD3, AT3G45740, AT5G60570, AT3G05746, ftsh10, AT4G31615, AT1G41820, AT3G28321, RNR2A,
TPR13, GRP5, AT5G14990, AT1G78190, AT3G20160, AT4G09130, GDPD2, AT4G32790, AT2G44710, AT4G24420, AT3G24332, AT5G03668, HMA3, AT3G53040, AT5G43390, AT1G09370, AT1G58090, AT3G50290, PMH2, AT1G23830, AT1G04390, AT3G58330, CNGC16, AT1G26797, AT1G60830,
AT5G65100, AT5G51360, NF-YC5, DRT112, AT1G17430, TPPD, NTRB, AT3G46901, AT1G49150, AT5G62970, AT5G61400, AT1G66855, AT2G29995, AT3G17155, AT1G52930, AT3G18640, AT3G06640, AT1G01390, AT4G38560, AT1G26410, AT1G65000, TRXF2, GT13, AT5G37220, EMB3135,
TOP1BETA, AT1G66780, AT3G52460, bZIP75, ICK1, AT2G34224, AT5G54130, ANX2, AT4G25040, AT2G22360, AT3G11560, AT4G27885, RBL, PAH2, AT4G15050, AT3G45330, CRF3, PAP28, AT5G24879, AT2G17740, AFP2, AT3G13432, AT1G57690, AT1G69130, AT5G13940,
RLP48, AT2G11620, AT1G61640, TCP10, AT1G48195, RTFL11, AT5G58210, AT2G31862, AT4G31075, AT5G59230, AT5G12100, UMAMIT20, AT3G01324, AT1G72800, AT1G28610, AT1G04800, AT4G01355, AT3G60960, AT1G21866, AT5G14995, AT5G66790, SNC1, LBD40, AT1G47680, BRG1,
AT2G38570, AT3G25221, AT4G21240, AT1G09820, AT2G34380, AT1G50690, AT1G55450, DSK2, XTH18, NPC4, AT5G53635, AT5G14710, AT3G29720, AT4G11590, AT4G09970, PAP22, IRX6, AT5G13210, AT3G52830, AT5G55270, AT2G41910, AT5G38270, AT5G56770, MIR846, AAE15,
AT4G30910, CAM3, AT3G52285, GATB, CYCA3;3, AT1G04540, AT1G15385, AT1G20800, SPT, AT5G67150, AT1G60300, AT3G10320, AT1G17960, AT5G22190, AT5G56560, ABCE3, AT3G53294, AT3G26730, AT5G18160, AT1G13485, AT1G34420, AT1G27260, AT5G16730, AT1G03830, AT5G62780,
AT3G13882, FUT5, bZIP42, AT5G61510, AT2G31335, AT4G30030, AT4G14370, AT1G15860, CIPK19, AT2G45040, AT5G51540, AT5G40690, AT3G60050, AT2G39650, U6-29, AT3G25090, CYP710A3, AT4G09940, AT3G49400, AT1G49350, AT1G55210, AT1G05925, AT4G09100, CYP709B2, AT3G05810,
AT5G39000, PREP2, AT2G43740, AT3G57250, AT2G34930, AT4G29250, RBL10, AT2G07213, AT1G61880, AT1G13760, GSTF4, EC1.2, AT1G62150, CRF6, TFIIB, AT1G62510, AT1G17910, AT1G48190, AT1G31520, ATPXG2, AT2G31710, TPR4, MPPBETA, AT4G39345, AT3G15860,
AGL30, PHOT1, GRP3S, AT1G16770, MIR781a, RIC2, AT3G45460, AT4G34330, CYP86C2, EM1, AtPOT1b, AT2G13272, AT1G03440, AT1G19040, AT5G33370, AT5G20060, AT5G56960, ATG2, AT4G35670, AT5G52270, AT5G55060, AT4G15040, CKL6, AT1G58122, RTM2,
AT5G65660, AT5G67410, AT4G13840, AT2G19890, AT3G16510, AT3G01430, AT3G19274, AT3G05450, AT1G27270, TES, AT5G59860, AT4G25740, DEL2, AT1G47395, AT2G18340, AT4G19250, FIB1, AT5G10730, AT3G58960, AT4G27290, AT2G43960, AT5G39390, AT1G72790, AT1G23840, AT4G04925,
AT5G24870, AT4G12940, AT3G22030, AT1G02540, AT1G30680, ENO1, AT4G16680, AT1G02670, ADH1, AT4G12590, AT5G39010, OPT5, CRK27, PMSR2, AT3G45310, AT3G01030, AT1G03990, AT1G56145, AL3, ACA9, AT3G22720, AT5G28010, AT5G51340, DYW1, AT1G33840,
AT1G03640, GSTF14, SK6, AT3G27865, DAU1, ACC2, AT2G27505, AT3G05440, AT3G62360, CDKC;1, EMB2271, AT1G63550, AT1G27050, AT1G65130, HYH, AT1G26390, ENODL9, AT3G58450, AT1G31620, NAC057, GAD5, AT5G14495, AT1G09880, CDC20.1, AT4G26480,
AT5G55150, WAK2, AT2G13630, AGK2, ACYB-2, AT4G05260, AT5G41500, APD4, AT1G78210, AT2G42450, GC4, SIS3, WDL1, AT2G08986, AT3G53980, AT4G03830, U12, AT4G38640, MLP28, AT5G02180, AT5G55980, AT3G01513, AT4G03630, AT1G57565, AT1G79030,
SHM4, AT2G06908, AT1G06700, AtkdsA1, AT1G19020, AT4G19610, AT4G03370, MAP2B, AT2G36580, AT3G16880, AT1G44960, AT1G14220, AT4G01260, AT3G01760, PAB1, AT1G58070, AT4G39290, AT2G45630, AT2G19210, AT1G13480, AT1G06330, GEX1, AT4G21260, AT1G33490, AT5G51530,
XTR6, AT4G05380, AT5G01215, MEF14, AT4G24300, AT3G63320, AT2G44940, AT5G41780, AT1G52220, AT1G01640, AGL97, AT3G46800, OBE2, AT5G45790, VFB1, AT1G56100, AT2G46190, AT5G39630, AT1G66910, AT4G12735, AT5G05230, AT2G20970, AT3G29431, AT4G09775, RIC4,
MIR830, CKS, AT3G07810, AT5G42410, ARP2, AT2G20720, XIC, AT3G18840, AT2G04050, AT1G80320, AT3G16851, PSD1, AT5G25340, AT2G24410, AT1G20520, PMZ, AT1G53200, MIF3, AT2G18190, AT3G05327, AT5G24040, AT5G54450, AT4G21010, AT4G22940, MYB39,
AT1G52325, AT4G21250, AT3G45510, AT5G27790, AT4G33170, AT1G57720, AT3G04660, AT5G02385, AT1G18382, AT3G50270, AT1G63105, AT4G30872, AT3G18880, AT1G22885, AT2G43890, AT1G78840, AT1G13920, AT1G62935, AT4G18330, AT1G15900, XTH3, AT5G07610, AT5G25430, CYP71B9, AT5G11930,
AT1G78750, AT2G24370, AT5G37140, PPa5, AT3G24780, AT3G28580, AT1G52330, AL7, RPL24A, AT2G44390, SmD3, AT1G47400, AT5G52530, AOX1C, AT1G29720, AT1G35350, AT4G27900, DIR6, AT2G41920, NDB2, MYB31, ANAC087, AT1G19390, smB, AT1G07450,
sks4, AT1G33820, AT4G16710, AT3G58877, AT1G27690, AT1G24267, TRM6, AT2G46308, AT4G08895, AT2G02900, AT2G18917, AT4G22380, AT5G37200, UMAMIT42, ABAP1, AT1G30910, AT3G45390, AT5G11027, RRP41, APX6, AT1G24430, MYB120, AT5G11830, COBL11, AT3G10930,
AT2G45590, AT2G19630, AT3G26820, RAD51, AT2G23834, CYP94B1, AT2G31410, AT3G05460, AT1G20180, AT2G27710, Pol{lambda}, AT1G12855, NHL25, PRA8, AT2G19582, AT5G58800, AT5G28320, AT3G50300, AT5G49600, CRK30, AT5G48680, AT5G51740, AT5G53230, AT4G25070, AT1G44080,
AO1, AT2G02660, AT4G14385, SK21, AT5G07090, AT3G14520, AT1G11684, KDTA, AT1G69480, AT4G16560, bZIP, ARI15, AT1G21480, AT4G13000, AT1G65500, AT5G15110, AT2G28725, SCPL43, AT2G20463, AT5G01320, AT1G66130, UPL5, AT3G11830, AT1G43610, NRAMP6,
AT1G20680, AT1G18960, AT3G21130, AT1G67855, RPSAb, AT1G05700, AT5G26330, AT1G74870, AT3G61790, GSTU2, UBC30, AT3G13230, GTG1, AT5G46140, EXPA11, AT1G30170, AT3G51670, AT2G36571, AT4G16920, LCR50, AT3G53550, AT2G32730, AT2G20440, AT5G56980, HSP23.6-MITO,
QWRF7, AT1G09400, SCPL7, XBAT34, AT4G25180, AT1G12850, AT3G17890, AT5G53650, G3Pp2, HB1, CYP96A14P, LHT7, AT5G56350, PUB54, AT1G03660, AT3G58440, FC2, AT4G13918, AT4G11700, AT5G49780, AT1G51900, AT1G08790, AT2G26440, GSL09, AT5G06890,
AT1G70949, BCS1, AUG1, AT2G44090, AT5G57345, AT5G66930, OXA1L, AT2G44930, MOL1, AT1G60720, AT2G38823, AT3G26880, TRFL4, HCF173, AT1G49110, AT4G14530, MEE66, AT1G64600, AT4G08267, TSBtype2, AT2G27280, TET13, NAC023, AT5G26100, ABO6,
AT5G53220, AT4G40085, ARI16, AT1G05240, LTL1, AT5G18910, AT1G23560, ATGSTF13, AT1G05720, AT1G52780, AT5G62865, RSH3, AT1G77932, AT5G09770, MLP168, AT5G10210, AT3G58340, AT2G24390, AT3G10750, JRG21, AT2G02410, AT3G09120, AT1G61270, WRKY40, AT3G11770,
AT5G24240, AT1G26200, AT4G05470, AT3G09130, LUL2, PMP22, AT3G09020, AT2G26850, SP1L5, AT1G48510, HAC2, MYR1, AT1G60340, AT3G58420, emb1381, AT1G55070, AT4G33840, XTH17, AT5G16453, AT2G37320, AT3G12775, SEC1B, SUC1, WR3, AT1G10610,
AT5G41120, AT2G21510, AT1G78040, CRL, AT1G10585, ROPGEF8, HIR1, AT1G09812, AT4G12065, AT1G30660, AT4G06598, IPT2, CAX7, AT4G10010, maMYB, AT3G57790, AT3G43850, LCR38, AT4G12600, CPK20, AT3G01560, ckl8, AT2G37370, LTP12, AT5G54560,
AT5G38905, AT1G63110, XIE, AT5G05250, AT1G73340, AT4G34930, AT2G34240, AT4G08730, MGP4, AT1G52315, AT1G64330, ABCA3, RUG3, AT4G05370, AT5G27800, GRF8, AT2G29520, AT3G23685, AT1G58150, DIS1, AT2G19000, AT5G25230, AT3G14170, AT2G29360, AT5G41774,
AT1G07500, AT3G44620, DGS1, AT3G53490, AT2G02890, AT5G57080, UBP1B, AT3G45710, AT4G24610, ARI13, HSBP, AT4G25090, AT1G35890, AT3G17265, DAZ2, AT4G05494, DET2, AT1G19690, AT1G48670, AT5G50220, PHE1, AT1G64107, AT5G01150, PUM21, RKD5,
AT1G55460, AT5G45430, TRM9, AT4G36988, NAC024, AT1G60750, AT4G27890, AT2G36355, OFP17, PRA1.B6, AT1G21520, AT5G02960, TAF11b, AT5G22870, AT5G06610, AT3G45320, RPS17, FVE, AT5G19860, HDG7, AtIPCS3, CYP706A7, AT2G29250, AT2G18721, AT1G72690,
EDA24, AHP2, AT3G20220, RKD4, NBP35, AT3G60560, AT3G45540, MIR870, HDA2, EXPA17, AT1G49870, AT4G22485, AT1G19410, AT5G55840, PPD5, AT4G18530, IRX3, PI4K GAMMA 4, AT5G44950, AT5G36260, INH3, THH1, CYP86C1, AT3G53400, AT1G78520,
PHT1;3, AT5G26300, AT5G09940, ML3, FAD5, AT5G04000, emb2746, ALDH3H1, HAI3, AT5G63900, AT4G37820, RGLG4, UBQ10, TET14, AT2G02290, AT2G43280, AT2G03130, AT3G45680, AT3G26140, HA8, G18F, ABCF2, AT5G60060, AT2G24250, AT1G11440,
AT5G56400, PPR336, AT1G29100, AT4G02655, AT5G60530, AT5G45428, AT5G48205, MOP10, AT5G48740, AT3G57680, SK10, BLT, AT4G18660, WVD2, AT4G30040, AIP3, AT5G44900, LCBK1, AT1G32920, AT4G39300, AT1G77750, AT4G30380, TMN6, AT2G27700, MAP65-2,
AT2G04840, AT3G59250, AT1G80230, SLK2, AT1G20750, YUC8, AT2G41415, AT1G32140, AT5G55750, AT4G07932, AT1G07190, BASL, NACA5, AT5G29210, bZIP68, CAD1, AT5G58412, c-NAD-MDH2, SBH2, AT1G04810, AT3G44765, HPR3, AT3G12420, AT1G08040, AT2G28970,
UGT71C4, JAC1, AT3G11285, TBL43, FKBP13, AT5G03990, AT5G49138, AT1G58310, CSY5, AT2G11778, HSF4, AT2G32500, AT5G59390, COBL10, AT2G43700, SKIP1, GATA23, AT1G71200, AT2G44400, EIR1, AT1G14060, AT4G17780, AT1G16905, AT1G80150, AT5G63690,
AT5G56690, AT1G10810, AT1G50080, CHX3, AT1G20920, STP6, AT1G63360, AT1G21340, AT4G13266, AT5G15000, AT4G39580, AT2G23400, AT4G28815, AT1G67520, AT5G57760, PHT1;9, AT2G25970, AT3G10430, AT5G52780, ATCSLA15, AT4G28330, AT5G16930, AT5G39365, AT4G08760, AT5G57565,
AT1G67238, AT5G54340, AT5G11370, AT2G29800, AT5G47290, AT1G35330, HR3, AT1G61065, AT4G04690, MC5, PGSIP5, AT1G48400, AT5G67540, STP11, HDG4, AT2G05060, AT2G32235, BHLH100, AT2G47560, TDF1, CLE9, RPP13, AT3G24210, DRH1, AT4G29970,
AT5G65030, FUT10, OTP86, AT3G19508, AT3G54000, VAMP727, AT2G21760, SRD2, AT5G66052, SRO3, AT5G53240, AT1G18490, AT5G38310, AT1G46840, AT3G62010, TIM13, HBT, HOL3, AT4G22505, AT4G24110, AT2G24420, AT1G08592, AT2G05420, AT2G04070, AT5G47300,
GSTF12, AT3G02590, ROPGEF9, AT4G08351, AT2G07362, AT4G13860, SYP131, AT2G34230, AT2G24510, AT5G10278, AT4G23510, TPR12, AT2G20515, AT3G45730, WRKY20, DGK2, AT1G62820, AT3G14970, bZIP43, AT5G24880, AT5G37210, AT4G12731, FAB1D, AT1G10800, DEG9,
AT2G38152, AT1G70550, UBQ9, AT3G46070, AT4G16745, PHB4, AT5G11410, AT4G22580, RUXF, AT3G01322, AT1G58120, OVA6, AT2G44360, AT3G58280, AT3G06090, RGP3, AT5G55055, ACS11, AT1G52565, AT4G13440, AT1G49140, CRK36, AT4G18450, AT3G53170, AT1G26680,
AT3G61035, AT5G43520, AT1G49390, NTL, AT2G01023, AT4G10820, AT2G36930, AT5G56890, AT2G32905, AT5G42203, LCD1, NAMT1, AT3G22770, AT4G23460, AT1G65140, PDLP8, IDH-IV, AT3G13900, AT2G18720, AT3G61300, ATL4H, TZP, DLAH, LOG5, AT1G60380,
AT1G02330, CAP1, AT2G46490, GLR2.8, IDA, MEF22, AT3G18530, AT5G07600, AT1G65510, SUVR1, AT4G21020, FRS5, AT4G13100, AT2G44070, TRANS11, DBR1, CEN2, AT3G59170, AT1G26730, AT5G17130, AT4G31040, AT1G71015, AT5G28910, SYP112, AT2G36130,
AT5G18920, AT4G12930, AGL101, NDB1, CYP81D3, GulLO7, TAPX, AT1G28590, AT3G25960, AT1G20670, AT5G14150, AT1G21528, AT4G03620, GAUT2, AT1G32250, Nek7

Family: NAC
Product: NAC domain containing protein 103
GEO sample: GSM1925574
